Organism: Homo sapiens
Source: Harmonizome dataset DisGeNET Gene-Disease Associations
Set type: disease
Association: gene-disease associations curated from genetic association studies
Measurement: genetic association by data aggregation from genome-wide association and other genetic association studies

Genes (92):
ACTB ACVR2B ALPL ANO1 ANO5 BAAT BEST1 BGLAP BGN BMP1 CD38 CD44 CHRM3 COASY COL1A1 COL1A2 COL2A1 COL3A1 COL5A1 COX8A CREB3L1 CRTAP CSF2 CXCR4 DCN
DHX30 DLX3 DMD DNAJC12 EFEMP2 EIF2AK3 FGFR3 FKBP10 FN1 FOXP1 GH1 GNB1 GPATCH8 GPR180 IFITM5 IGF1 IL31RA KRIT1 LAMC2 LOX LRP5 LRP6 MBTPS2 MED18 MESD
MSTN MT-CO2 NBAS P3H1 P4HB PADI1 PDIA2 PLA1A PLOD2 PLS3 PNPLA2 PPIB PPP1CB PPP1R2C PTGS2 PTH RNASE1 SEC24D SERPINF1 SERPINH1 SLC6A2 SMAD4 SMPD3 SNX22 SOST
SP7 SPARC SRSF2 SUCO TAPT1 TENT5A TLL1 TMEM38B TNC TNFSF11 TNXB TRAP TSC1 TSHR TSPO WNT1 WWTR1

Set: Osteogenesis Imperfecta
An osteochondrodysplasia that has_material_basis_in a deficiency in type-I collagen which results_in brittle bones and defective connective tissue. (Human Disease Ontology, DOID_12347)
Link: https://www.disgenet.org/browser/0/1/0/C1833736
